Organism: Macaca mulatta
Source: Gene Ontology annotations
Aspect: biological process
Evidence codes: IBA biological aspect of ancestor; IEA electronic annotation

Genes annotated directly (1):
- CHRNA5 (cholinergic receptor nicotinic alpha 5 subunit): involved in, IBA; IEA

Genes annotated directly: involved in, IEA (21):
GRM2, MYO6, ADCY1, ADRA2A, OPRM1, NOG, DRD2, GRM7, GRIN3A, SYT12, HIP1, GIPC1, CHRD, LAMP5, DGKI, NGFR, GLRA3, NRN1, CHRM2, BACE1, GSK3B

Genes annotated directly: involved in, IBA (7):
- CHRNA1 (cholinergic receptor nicotinic alpha 1 subunit)
- CHRNA2 (cholinergic receptor nicotinic alpha 2 subunit)
- CHRNA3 (cholinergic receptor nicotinic alpha 3 subunit)
- CHRNB3 (cholinergic receptor nicotinic beta 3 subunit)
- CHRNA4 (cholinergic receptor nicotinic alpha 4 subunit)
- CHRNA6 (cholinergic receptor nicotinic alpha 6 subunit)
- LOC719678

Further genes annotated to more specific terms (5):
- FBXL20 (F-box and leucine rich repeat protein 20)
- FMR1 (Fragile X messenger ribonucleoprotein 1)
- FXR1 (FMR1 autosomal homolog 1)
- FXR2 (FMR1 autosomal homolog 2)
- RAB3A (RAB3A, member RAS oncogene family)

GO term: presynaptic modulation of chemical synaptic transmission
Any process, acting in the presynapse that results in modulation of chemical synaptic transmission.
Identifier: GO:0099171
Parent terms: is a modulation of chemical synaptic transmission
Child terms with annotated genes: regulation of presynaptic dense core granule exocytosis (1); regulation of protein catabolic process at presynapse, modulating synaptic transmission (1); regulation of translation at presynapse, modulating synaptic transmission (3)
